Organism: Homo sapiens
Source: singleCellBase
Tissue: Intestine

Markers, PMID 31753849 (6):
- CCNA2 (cyclin A2)
- KI67
- MCM5 (minichromosome maintenance complex component 5)
- NUSAP1 (nucleolar and spindle associated protein 1)
- PCNA (proliferating cell nuclear antigen)
- TOP2A (DNA topoisomerase II alpha)

Cell type: Amplifying cells, Intestine
Subtypes: Transit amplifying cells
Papers: Single-cell transcriptome analysis reveals differential nutrient absorption functions in Human intestine
